# squalene monooxygenase activity

Organism: Gallus gallus
Source: Gene Ontology annotations
Aspect: molecular function
Evidence codes: IBA biological aspect of ancestor; IEA electronic annotation

Catalysis of the reaction: H+ + NADPH + O2 + squalene = (S)-2,3-epoxysqualene + H2O + NADP+.

Genes annotated directly (1):
- SQLE (squalene epoxidase): enables, IEA; IBA

Identifier: GO:0004506
Synonyms: squalene,NADPH:oxygen oxidoreductase (2,3-epoxidizing) activity
Parent terms: is a oxidoreductase activity, acting on paired donors, with incorporation or reduction of molecular oxygen, reduced flavin or flavoprotein as one donor, and incorporation of one atom of oxygen
